GO term: protein O-linked glycosylation
Species: Arabidopsis thaliana
Database: Gene Ontology annotations
Description: A glycoprotein biosynthetic process starting with the covalent linkage of carbohydrate or carbohydrate derivative unit via a glycosidic bond to the oxygen atom of a serine, threonine, hydroxylysine, hydroxyproline or tyrosine side chain in a protein, which can be further elongated with the sequential addition of sugar units resulting in the formation of a protein O-linked glycan.
Identifier: GO:0006493
Synonyms: protein amino acid O-linked glycosylation
Parent terms: is a glycoprotein biosynthetic process
Child terms with annotated genes: protein O-linked glycosylation via fucose (5); protein O-linked glycosylation via galactose (8); protein O-linked glycosylation via arabinose (1); protein O-linked glycosylation via xylose (1)
Aspect: biological process
Evidence codes: IBA biological aspect of ancestor; IDA direct assay; IEA electronic annotation; IMP mutant phenotype

Genes annotated directly (3):
- AT4G21060 (Galactosyltransferase family protein): acts upstream of or within, IDA PMID:23430255
- DRT101 (phosphoglucosamine mutase-like protein): involved in, IMP PMID:36799458
- SEC (Tetratricopeptide repeat (TPR)-like superfamily protein): acts upstream of or within, IDA PMID:12136030 | involved in, IEA; IBA

Further genes annotated to more specific terms (14):
- AT1G17270 (O-fucosyltransferase family protein)
- AT1G27120 (Galactosyltransferase family protein)
- AT1G53770 (O-fucosyltransferase family protein)
- AT1G74800 (Galactosyltransferase family protein)
- AT2G25300 (Galactosyltransferase family protein)
- AT3G06440 (Galactosyltransferase family protein)
- AT3G57630 (exostosin family protein)
- AT4G32120 (Galactosyltransferase family protein)
- AT4G32272 (Nucleotide/sugar transporter family protein)
- AT5G50420 (O-fucosyltransferase family protein)
- AT5G53340 (Galactosyltransferase family protein)
- AT5G62620 (Galactosyltransferase family protein)
- SPY (Tetratricopeptide repeat (TPR)-like superfamily protein)
- TPST (tyrosylprotein sulfotransferase)
